GO term: execution phase of apoptosis
Species: Caenorhabditis elegans
Database: Gene Ontology annotations
Description: A stage of the apoptotic process that starts with the controlled breakdown of the cell through the action of effector caspases or other effector molecules (e.g. cathepsins, calpains etc.). Key steps of the execution phase are rounding-up of the cell, retraction of pseudopodes, reduction of cellular volume (pyknosis), chromatin condensation, nuclear fragmentation (karyorrhexis), plasma membrane blebbing and fragmentation of the cell into apoptotic bodies. When the execution phase is completed, the cell has died.
Identifier: GO:0097194
Synonyms: execution phase of apoptotic process
Parent terms: is a cellular process; part of apoptotic process
Child terms with annotated genes: cellular component disassembly involved in execution phase of apoptosis (12); phosphatidylserine exposure on apoptotic cell surface (2)
Aspect: biological process
Evidence codes: IBA biological aspect of ancestor; IDA direct assay; IMP mutant phenotype; ISS sequence or structural similarity

Genes annotated directly (6):
- ced-3 (Cell death protein 3 subunit p17): involved in, IDA PMID:18722182; IDA PMID:20223951; IDA PMID:24225442; IBA
- ced-8 (Cell death abnormality protein 8): involved in, IMP PMID:10882128; IMP PMID:24225442
- F20D6.11 (Rieske domain-containing protein): involved in, ISS PMID:15764604
- lst-4 (PX domain-containing protein;Sorting nexin lst-4): involved in, IMP (has participant dyn-1) PMID:21148288
- snx-1 (PX domain-containing protein): involved in, IMP (has participant snx-6) PMID:21148288
- snx-6 (PX domain-containing protein;Sorting nexin/Vps5-like C-terminal domain-containing protein): involved in, IMP (has participant snx-1) PMID:21148288

Further genes annotated to more specific terms (13):
- scrm-1 (Phospholipid scramblase)
- cps-6 (Endonuclease G, mitochondrial)
- crn-2 (Deoxyribonuclease TATDN1)
- crn-4 (3'-5' exonuclease crn-4)
- crn-3 (Exosome complex component 10 homolog)
- crn-1 (Flap endonuclease 1)
- crn-5 (Exosome complex component RRP46 homolog)
- crn-6 (Cell death-related nuclease 6)
- dcr-1 (Death-promoting deoxyribonuclease)
- nuc-1 (Deoxyribonuclease-2)
- crn-7 (Cell-death-related nuclease 7)
- cyn-13 (Peptidyl-prolyl cis-trans isomerase;Peptidyl-prolyl cis-trans isomerase E)
- wah-1 (Pyr_redox_2 domain-containing protein)
